Organism: Homo sapiens
Source: miEAA, GO Annotations indirect mature

microRNAs (67):
- hsa-miR-33b-5p
- hsa-miR-3926
- hsa-miR-567
- hsa-miR-7-5p
- hsa-miR-6891-5p
- hsa-miR-3173-3p
- hsa-miR-28-5p
- hsa-miR-7151-3p
- hsa-miR-33a-5p
- hsa-miR-409-3p
- hsa-miR-3978
- hsa-miR-4786-5p
- hsa-miR-3924
- hsa-miR-548ai
- hsa-miR-4684-5p
- hsa-miR-362-3p
- hsa-miR-4659b-3p
- hsa-miR-6849-3p
- hsa-miR-4789-3p
- hsa-miR-548ba
- hsa-miR-1277-5p
- hsa-miR-143-5p
- hsa-miR-4428
- hsa-miR-3139
- hsa-miR-548s
- hsa-miR-570-5p
- hsa-miR-375-3p
- hsa-miR-924
- hsa-miR-6771-3p
- hsa-miR-4264
- hsa-miR-181b-5p
- hsa-miR-148b-3p
- hsa-miR-190a-3p
- hsa-miR-6080
- hsa-miR-4789-5p
- hsa-miR-7856-5p
- hsa-miR-4477b
- hsa-miR-6875-3p
- hsa-miR-3675-3p
- hsa-miR-8485
- hsa-miR-708-5p
- hsa-miR-3190-5p
- hsa-miR-3681-5p
- hsa-miR-4738-3p
- hsa-miR-5011-5p
- hsa-miR-1285-3p
- hsa-miR-548ag
- hsa-miR-30a-5p
- hsa-miR-152-3p
- hsa-miR-148a-3p
- hsa-miR-34a-5p
- hsa-miR-127-3p
- hsa-miR-27b-5p
- hsa-miR-6849-5p
- hsa-miR-6083
- hsa-miR-20a-3p
- hsa-miR-548c-3p
- hsa-miR-329-3p
- hsa-miR-1285-5p
- hsa-miR-603
- hsa-miR-3941
- hsa-miR-4778-3p
- hsa-miR-33a-3p
- hsa-miR-4659a-3p
- hsa-miR-4797-3p
- hsa-miR-4700-3p
- hsa-miR-155-5p

microRNA set: dopamine secretion (GO:0014046)
